Organism: Mus musculus
Source: CellMarker 2.0
Tissue: Skin
Condition: normal

Marker genes (2):
- Il13 (interleukin 13): review (PMID 35300986)
- Il22 (interleukin 22): review (PMID 35300986)

Cell type: Skin cell, Skin
Papers: Single-cell transcriptome profile of mouse skin undergoing antigen-driven allergic inflammation recapitulates findings in atopic dermatitis skin lesions. The Journal of allergy and clinical immunology 2022 (PMID 35300986)
